Organism: Homo sapiens
Source: Harmonizome dataset CTD Gene-Chemical Interactions
Set type: chemical
Association: gene-chemical associations by manual literature curation
Measurement: association by literature curation

Genes (53):
ABL1 AHR BCAR1 CACNA1A CACNA1B CACNA1C CACNA2D1 CALCA CAMK2D CAV1 CAV3 CNR1 CREB1 EDN1 EDNRA F2 FGF1 GAP43 GNAS GNRH1 GRIN2D HDAC5 IGF1 IGFBP4 IL1B
INS KLK8 KNG1 LPL MAPK1 MAPK10 MAPK3 MAPK9 MAPT MT1A NOS2 NOS3 NR3C1 NRF1 PGR PKD1 PLD2 PPARGC1A PPP1R12A PTK2B SCN10A SCT SLC30A8 SOD1 SRC
SYN1 TAC1 TRPM8

Gene list: Potassium Chloride
A metal chloride salt with a K(+) counterion. (Chemical Entities of Biological Interest Ontology, CHEBI_32588)
Link: http://ctdbase.org/detail.go?type=chem&acc=D011189
